Dihydropyrimidinase related protein 2 (DPYSL2)
Therapeutic Target Database, successful target

Gene: DPYSL2
Synonyms: Unc33like phosphoprotein 2; Unc-33-like phosphoprotein 2; ULIP2; ULIP-2; N2A3; Dihydropyrimidinaserelated protein 2; Dihydropyrimidinase-related protein 2; DRP2; DRP-2; Collapsin response mediator protein 2; CRMP2; CRMP-2
Function: Necessary for signaling by class 3 semaphorins and subsequent remodeling of the cytoskeleton. May play a role in endocytosis. Plays a role in neuronal development and polarity, as well as in axon growth and guidance, neuronal growth cone collapse and cell migration.

Drugs by highest clinical status
Approved: Lacosamide (modulator)
